MYOD1 (myogenic differentiation 1)
Homo sapiens, ChEA3 tissue library, colon

Content: genes co-expressed with the factor in samples of this tissue

Co-expressed genes (300):
AC092601.1, OR10AG1, RP11-589F5.4, RP4-614C10.5, FGFR1OP2P1, AL513122.2, OR7E160P, HSFY6P, RP11-71B7.1, OR7G3, RP11-160N1.8, RP11-232A1.2, AC092933.3, RP11-578C11.2, CT476828.21, CT476828.5, FAM90A3, RP11-432M8.5, RP11-21C4.4, CFHR1, RP11-621H8.1, ADCY9, MRGPRX2, FAM90A9, MTCO1P23,
FKBP4P8, MICOS10-NBL1, RP11-15H7.2, OR2T35, OR4P4, FAM90A4P, RP11-44M6.3, MTHFD2P6, HSPB6, RP11-363G10.3, RP11-536C10.21, ABHD17AP7, RP11-91I11.1, REREP1Y, TRAJ45, TRAJ56, RP1-272E8.2, SIX2, RP11-340I6.4, OR2J2, CTB-147C22.3, S1PR3, OR4A7P, CTD-2200P10.3, SLC25A1P2,
FAM166AP2, RP11-352B15.5, GS1-111G14.1, NGB, RBM22P7, RP11-497J7.4, RP11-655M14.14, TRBJ2-6, RP11-192H23.4, OR10A2, RP11-168J5.2, LARP1BP1, CTC-457E21.7, RP11-1437A8.2, RP11-56L13.6, SNRPEP8, SLC13A5, LTBR, SEPTIN14P24, GDF2, RP11-106M3.5, DUX4L19, AC004920.2, DNM1P48, SPATA31E2P,
RP11-513D4.3, FAM163B, SNRPGP8, PABIR3, MTND3P7, RP11-548K12.9, DUX4L21, RP11-347H15.6, REXO1L2P, OR4R2P, PKNOX2, MYBPC2, ABC9-43961700F1.1, SNX18P4, LYNX1, GRAMD4P1, RP11-586D5.3, OR2AP1, MRPS33P4, RP11-683L23.6, FAM90A24, RP11-1281K21.9, OR4K8P, PENK, TRBJ1-2,
RP11-261B23.1, HRG, HNRNPDLP1, MTND2P7, RP11-384D10.1, LTBP4, REXO1L1P, SIX6, AL354828.2, TF, AC062016.1, MTCYBP15, MGC2752, ELOA3P, NCOR2, CTD-2269E23.4, CTD-2020P22.1, RP11-221H10.1, FAM90A12, RP11-796L2.1, PHKG1P4, RP11-404J24.1, OR4K17, RNASE12, S100A1,
CBX1P5, RP11-631M6.2, RP11-72I18.1, AGXT, LRAT, SPG7, INS-IGF2, HPD, DACT3, RP11-476I15.6, C3, AC073325.2, FAM166AP9, KCNK3, CYP11B2, HPX, RP11-529A4.5, HP, RP11-814E24.1, FMO3, SNRPGP19, C9, GEMIN2P1, RPL15P4, RP11-573C10.1,
ZNF567, SERPINA7, KIAA0586, HJV, RP11-587P21.1, RP11-876F14.2, RP11-96L14.8, IHO1, AC069542.1, OR4C15, KRT28, AMBP, GS1-383H3.6, AC079767.3, HMGN2P22, CYP2E1, ORM1, SLC22A7, VWA8P1, SOX10, OR4A19P, HSD17B13, CTC-394G3.1, FGA, ITIH1,
TNRC18, XTBD1P1, C8B, RP11-804M7.1, AFM, RP11-478B11.2, RP11-496B10.1, FETUB, S1PR2, EEF1A1P41, RP11-50O21.1, NDUFA5P9, PAK4, BTBD19, CYP2C8, APOA5, SERPINC1, LRMDA, RP11-480G3.1, WBP1LP10, AC011998.4, ORM2, ITIH3, SERPINA11, RP11-208P4.1,
FGL1, SDC4P, OR4C1P, HLA-V, CRPP1, APCS, USP17L11, RP5-937E21.1, RPL7P40, CRP, TRDJ4, F9, MAPK9, RP11-122C5.2, REXO1L3P, CPB2, ITIH4, CP, SERPINA3, CFHR2, MBL2, FLYWCH1P1, CFHR4, PTPRF, PLG,
RP11-124L9.6, IGFBP1, HAO1, RP5-1168A5.1, RP11-10A2.1, LBP, SAA4, C8A, DPYS, FXYD6, MROH7, ANGPTL8, RP5-1014O16.1, APOC4, HGFAC, RP11-133L14.2, RP11-585K6.2, CYP8B1, RPS29P6, PGM5P2, CACNA1H, ASGR1, C3P1, OR5AR1, CLDN9,
RP4-608O15.3, KRTAP9-9, OR4A48P, ATP2B2, ITIH5, PRR23B, CACNA1D, SLC25A47, APOC4-APOC2, FAM218BP, RP11-101K23.1, CTD-2528L19.4, NICN1, RP4-663N10.3, RP5-891H21.1, ACACB, IL9, RP11-185H22.1, IGHVII-30-43, CH17-53B9.4, EDDM3DP, OR10J6P, PROC, SPP1, TMEM179,
RTP3, GRAMD4P4, ZNF734P, ZNF556, MTND1P35, RP11-433B3.1, CTD-2533K21.2, PHYHD1, TRIM67, RP11-77B22.1, SPATA31A3, POLR2MP1, RP1-43O17.2, FTCD, AC106883.1, C6, AC073065.3, RP1-225L15.1, TRBJ2-5, RP11-359P18.6, MTND2P39, FCN2, ZNF114P1, RPS3AP1, RP11-756G12.1
